Organism: Homo sapiens
Source: miEAA, miRTarBase mature

microRNAs (1):
hsa-miR-432-5p

microRNA set: NBAS
